Kinase: SRMS (src-related kinase lacking C-terminal regulatory tyrosine and N-terminal myristylation sites)
Species: Homo sapiens
Database: KEA3, PhosphoSitePlus 2021 library
Content: substrates from PhosphoSitePlus

Substrates (1):
- PTK6 (protein tyrosine kinase 6)
